mitochondrial inner membrane
Drosophila melanogaster, FlyBase phenotype annotations (phenotypic class, or the anatomical structure affected)

Genes whose perturbation gives this phenotype (4):
- clu (clueless): clu<d08713> PMID:19638420
- mt:ATPase6 (mitochondrial ATPase subunit 6): mt:ATPase6<1> PMID:16421301
- Pink1 (PTEN-induced putative kinase 1): Pink1<B9> PMID:18443288
- slo (slowpoke): slo<1> (adult stage) PMID:31438578
